# intracellular lipid surveillance response abnormal

Organism: Caenorhabditis elegans
Source: WormBase phenotype annotations

Cells of the animal exhibit variations in the intracellular lipid surveillance response, responsible for responding to and addressing lipid depletion inside of cells, compared to control.

Genes whose perturbation gives this phenotype (14):
- sbp-1 (Processed sterol regulatory element binding protein sbp-1): (RNAi) WBPaper00064071
- fat-7 (Delta(9)-fatty-acid desaturase fat-7): (RNAi) WBPaper00064071
- lpin-1 (LNS2/PITP domain-containing protein): (RNAi) WBPaper00064071
- cdgs-1 (Phosphatidate cytidylyltransferase): (RNAi) WBPaper00064071
- fat-6 (Delta(9)-fatty-acid desaturase fat-6): (RNAi) WBPaper00064071
- rab-11.1 (Ras-related protein rab-11.1): (RNAi) WBPaper00064071
- pyp-1 (Inorganic pyrophosphatase 1): (RNAi) WBPaper00064071
- ggtb-1 (putative geranylgeranyl transferase type-2 subunit beta): (RNAi) WBPaper00064071
- acs-1 (Medium-chain acyl-CoA ligase ACSF2, mitochondrial): (RNAi) WBPaper00064071
- hmgr-1 (3-hydroxy-3-methylglutaryl coenzyme A reductase): (RNAi) WBPaper00064071
- sptl-1 (Serine palmitoyltransferase 1): (RNAi) WBPaper00064071
- fasn-1 (Fatty acid synthase): (RNAi) WBPaper00064071
- B0280.17 (K Homology domain-containing protein): (RNAi) WBPaper00064071
- mvk-1 (GHMP kinase C-terminal domain-containing protein): (RNAi) WBPaper00064071

Identifier: WBPhenotype:0002663
Parent terms: is a organism homeostasis metabolism variant
